# anterior segment dysgenesis 6

Organism: Xenopus tropicalis
Source: Alliance of Genome Resources disease annotations
Evidence codes: IEA electronic annotation

An anterior segment dysgenesis that has material basis in compound heterozygous mutation in the CYP1B1 gene on chromosome 2p22.

Associated genes (1):
- cyp1b1 (cytochrome P450 family 1 subfamily B member 1): implicated via orthology, IEA based on CYP1B1 (Hsa)

Identifier: DOID:0080611
Synonyms: anterior segment dysgenesis 6, multiple subtypes; ASGD6
Parent terms: is a anterior segment dysgenesis
